# toll-like receptor signaling pathway (GO:0002224)

Organism: Danio rerio
Source: FishEnrichr library GO Biological Process 2018
Set type: genes annotated to a Gene Ontology biological process

Genes (18):
irak1, irak3, mapkapk2a, mapkapk2b, mapkapk3, tlr1, tlr18, tlr19.1, tlr2, tlr20, tlr21, tlr3, tlr4al, tlr4ba, tlr4bb, tlr8a, tlr9, unc93b1
